negative regulation of defense response to bacterium
Rattus norvegicus, Gene Ontology annotations

Any process that stops, prevents or reduces the frequency, rate or extent of defense response to bacterium.

Identifier: GO:1900425
Synonyms: down regulation of defence response to bacteria; down regulation of defence response to bacterium; down regulation of defense response to bacteria; down regulation of defense response to bacterium; down-regulation of defence response to bacteria; down-regulation of defence response to bacterium
Parent terms: is a negative regulation of response to biotic stimulus; is a negative regulation of defense response; is a negative regulation of response to external stimulus; is a regulation of defense response to bacterium
Regulates: negatively regulates defense response to bacterium
Child terms with annotated genes: negative regulation of antibacterial peptide production (1)
Aspect: biological process
Evidence codes: IEA electronic annotation; IMP mutant phenotype; ISO sequence orthology

Genes annotated directly (2):
- Mapkbp1 (mitogen activated protein kinase binding protein 1): involved in, IEA; ISO
- Pten (phosphatase and tensin homolog): involved in, IMP PMID:18056380

Genes annotated directly: involved in, ISO (4):
Arg2 Havcr2 Mir181b1 Mir181b2

Further genes annotated to more specific terms (1):
Spink5
